# Dystonia

Organism: Homo sapiens
Source: Harmonizome dataset DISEASES Curated Gene-Disease Association Evidence Scores 2025
Set type: disease
Association: gene-disease associations by integrating evidence from manual literature curation
Measurement: association by literature curation

Genes (49):
- CHRNA4 (cholinergic receptor nicotinic alpha 4 subunit)
- KCNA1 (potassium voltage-gated channel subfamily A member 1)
- DEPDC5 (DEP domain containing 5, GATOR1 subcomplex subunit)
- TMEM151A (transmembrane protein 151A)
- VPS11 (VPS11 core subunit of CORVET and HOPS complexes)
- GSX2 (GS homeobox 2)
- TUBB4A (tubulin beta 4A class IVa)
- ATP5MC3 (ATP synthase membrane subunit c locus 3)
- KMT2B (lysine methyltransferase 2B)
- PNKD (PNKD metallo-beta-lactamase domain containing)
- TOR1A (torsin family 1 member A)
- GNAL (G protein subunit alpha L)
- TIMM8A (translocase of inner mitochondrial membrane 8A)
- NUP54 (nucleoporin 54)
- SLC6A3 (solute carrier family 6 member 3)
- AOPEP (aminopeptidase O (putative))
- TSPOAP1 (TSPO associated protein 1)
- VPS16 (VPS16 core subunit of CORVET and HOPS complexes)
- SHQ1 (SHQ1, H/ACA ribonucleoprotein assembly factor)
- SLC2A1 (solute carrier family 2 member 1)
- ANO3 (anoctamin 3)
- PRRT2 (proline rich transmembrane protein 2)
- COL6A3 (collagen type VI alpha 3 chain)
- EIF2AK2 (eukaryotic translation initiation factor 2 alpha kinase 2)
- SLC39A14 (solute carrier family 39 member 14)
- ATP1A3 (ATPase Na+/K+ transporting subunit alpha 3)
- SPR (sepiapterin reductase)
- GCH1 (GTP cyclohydrolase 1)
- DRD5 (dopamine receptor D5)
- KCNN2 (potassium calcium-activated channel subfamily N member 2)
- THAP1 (THAP domain containing 1)
- TH (tyrosine hydroxylase)
- KCTD17 (potassium channel tetramerization domain containing 17)
- HPCA (hippocalcin)
- KCNA4 (potassium voltage-gated channel subfamily A member 4)
- PLA2G6 (phospholipase A2 group VI)
- ACBD6 (acyl-CoA binding domain containing 6)
- TAF1 (TATA-box binding protein associated factor 1)
- MECR (mitochondrial trans-2-enoyl-CoA reductase)
- CIZ1 (CDKN1A interacting zinc finger protein 1)
- NR4A2 (nuclear receptor subfamily 4 group A member 2)
- SGCE (sarcoglycan epsilon)
- WARS2 (tryptophanyl tRNA synthetase 2, mitochondrial)
- BCAP31 (B cell receptor associated protein 31)
- ACTB (actin beta)
- FITM2 (fat storage inducing transmembrane protein 2)
- SLC30A10 (solute carrier family 30 member 10)
- PRKRA (protein activator of interferon induced protein kinase EIF2AK2)
- SLC18A2 (solute carrier family 18 member A2)
